Set: RNA polymerase core enzyme binding (GO:0043175)
Species: Drosophila melanogaster
Database: FlyEnrichr library GO Molecular Function 2018
Set type: genes annotated to a Gene Ontology molecular function

Genes (15):
atms, CG12674, CG40228, CG6220, CG9899, Ctr9, Elp4, hyx, Maf1, Pcf11, RecQ5, spt4, Spt5, TfIIEalpha, Tif-IA
